GO term: valine sensor activity
Species: Rattus norvegicus
Database: Gene Ontology annotations
Description: Binding to and responding, e.g. by conformational change, to changes in the cellular level of valine.
Identifier: GO:0160233
Parent terms: is a amino acid sensor activity
Aspect: molecular function
Evidence codes: ISO sequence orthology; ISS sequence or structural similarity

Genes annotated directly (1):
- Hdac6 (histone deacetylase 6): enables, ISS; ISO
